Organism: Homo sapiens
Source: Enrichr library BioPlanet 2019
Set type: genes taking part in a curated pathway
Resource: https://tripod.nih.gov/bioplanet/

Genes (410):
ACKR1, ACKR2, ACKR3, ACKR4, ADCYAP1, ADCYAP1R1, ADGRE1, ADGRE2, ADGRE3, ADGRE5, ADM, ADM2, ADORA1, ADORA2A, ADORA2B, ADORA3, ADRA1A, ADRA1B, ADRA1D, ADRA2A, ADRA2B, ADRA2C, ADRB1, ADRB2, ADRB3,
AGT, AGTR1, AGTR2, ANXA1, APLN, APLNR, APP, AVP, AVPR1A, AVPR1B, AVPR2, BDKRB1, BDKRB2, BRS3, C3, C3AR1, C5, C5AR1, C5AR2, CALCA, CALCB, CALCR, CALCRL, CASR, CCK,
CCKAR, CCKBR, CCL11, CCL16, CCL17, CCL19, CCL2, CCL20, CCL21, CCL22, CCL23, CCL25, CCL27, CCL28, CCL3, CCL3L1, CCL4, CCL5, CCL7, CCR1, CCR10, CCR2, CCR3, CCR4, CCR5,
CCR6, CCR7, CCR8, CCR9, CD55, CGA, CHRM1, CHRM2, CHRM3, CHRM4, CHRM5, CNR1, CNR2, CRH, CRHR1, CRHR2, CX3CL1, CX3CR1, CXCL1, CXCL10, CXCL11, CXCL12, CXCL13, CXCL16, CXCL2,
CXCL3, CXCL5, CXCL6, CXCL8, CXCL9, CXCR1, CXCR2, CXCR3, CXCR4, CXCR5, CXCR6, CYSLTR1, CYSLTR2, DHH, DRD1, DRD2, DRD3, DRD4, DRD5, EDN1, EDN2, EDN3, EDNRA, EDNRB, F2,
F2R, F2RL1, F2RL2, F2RL3, FFAR1, FFAR2, FFAR3, FFAR4, FPR1, FPR2, FPR3, FSHB, FSHR, FZD1, FZD10, FZD2, FZD3, FZD4, FZD5, FZD6, FZD7, FZD8, FZD9, GABBR1, GABBR2,
GAL, GALR1, GALR2, GALR3, GAST, GCG, GCGR, GHRH, GHRHR, GHRL, GHSR, GIP, GIPR, GLP1R, GLP2R, GNAS, GNB1, GNB2, GNB3, GNB4, GNB5, GNG10, GNG11, GNG12, GNG13,
GNG2, GNG3, GNG4, GNG5, GNG7, GNG8, GNGT1, GNGT2, GNRH1, GNRH2, GNRHR, GNRHR2, GPBAR1, GPER1, GPR132, GPR17, GPR18, GPR39, GPR4, GPR55, GPR65, GPR68, GPRC6A, GRM1, GRM2,
GRM3, GRM4, GRM5, GRM6, GRM7, GRM8, GRP, GRPR, HCAR2, HCAR3, HCRT, HCRTR1, HCRTR2, HEBP1, HRH1, HRH2, HRH3, HRH4, HTR1A, HTR1B, HTR1D, HTR1E, HTR1F, HTR2A, HTR2B,
HTR2C, HTR4, HTR5A, HTR6, HTR7, IAPP, IHH, INSL3, INSL5, KISS1, KISS1R, KNG1, LHB, LHCGR, LPAR1, LPAR2, LPAR3, LPAR4, LPAR6, LTB4R, LTB4R2, MC1R, MC2R, MC3R, MC4R,
MC5R, MCHR1, MCHR2, MLN, MLNR, MTNR1A, MTNR1B, NMB, NMBR, NMS, NMU, NMUR1, NMUR2, NPB, NPBWR1, NPBWR2, NPFF, NPFFR1, NPFFR2, NPS, NPSR1, NPW, NPY, NPY1R, NPY2R,
NPY4R, NPY5R, NTS, NTSR1, NTSR2, OPN1LW, OPN1MW, OPN1SW, OPN3, OPN4, OPN5, OPRD1, OPRK1, OPRL1, OPRM1, OXER1, OXT, OXTR, P2RY1, P2RY10, P2RY11, P2RY12, P2RY13, P2RY14, P2RY2,
P2RY4, P2RY6, PDYN, PENK, PF4, PMCH, PNOC, POMC, PPBP, PPY, PRLH, PRLHR, PROK1, PROK2, PROKR1, PROKR2, PTAFR, PTCH1, PTCH2, PTGDR, PTGDR2, PTGER1, PTGER2, PTGER3, PTGER4,
PTGFR, PTGIR, PTH, PTH1R, PTH2, PTH2R, PTHLH, PYY, QRFP, QRFPR, RAMP1, RAMP2, RAMP3, RGR, RHO, RLN2, RLN3, RRH, RXFP1, RXFP2, RXFP3, RXFP4, S1PR1, S1PR2, S1PR3,
S1PR4, S1PR5, SAA1, SCT, SCTR, SHH, SMO, SST, SSTR1, SSTR2, SSTR3, SSTR4, SSTR5, TAAR1, TAAR2, TAAR3P, TAAR5, TAAR6, TAAR8, TAAR9, TAC1, TAC3, TACR1, TACR2, TACR3,
TAS1R1, TAS1R2, TAS1R3, TBXA2R, TRH, TRHR, TSHB, TSHR, UTS2, UTS2B, UTS2R, VIP, VIPR1, VIPR2, WNT1, WNT10A, WNT10B, WNT11, WNT16, WNT2, WNT2B, WNT3, WNT3A, WNT4, WNT5A,
WNT6, WNT7A, WNT7B, WNT8A, WNT8B, WNT9A, WNT9B, XCL1, XCL2, XCR1

Gene set: GPCR ligand binding
